Transcription factor: JUN (Jun proto-oncogene, AP-1 transcription factor subunit) (part 10 of 11)
Species: Homo sapiens
Database: UniBind robust binding sites
Method: ChIP-seq peaks with a well-placed motif match, within 1000 bases of a transcription start site; from most of the collection's experiments

Genes with a site, most supported first, continued:
CTSS, CTSK, AL592424.1, TMOD4, AL391069.1, THEM4, FLG, ENSG00000183586, LCE3E, LCE3D, LCE3A, KPLCE, LCE7A, IVL, SPRR1A, S100A8, BX470102.2, NPR1, CHRNB2, LOC107985206, EFNA3, PKLR, RNU6-1297P, ENSG00000287839, SNORA80E,
MIR6738, VHLL, MIR9-1, NES, INSRR, LRRC71, ENSG00000286151, ENSG00000286005, FCRL3-AS1, FCRL2, CD1D, AL138899.1, OR10R2, PYHIN1, OR10J8P, PEA15-AS1, LY9, ITLN2, APOA2, TOMM40L, LOC100422526, AL590408.1, MIR556, UQCRBP2, LOC107985222,
RGS5-AS1, ENSG00000228289, RXRG, RPS2P10, POU2F1, AL359962.3, RCSD1, AL031733.2, ENSG00000227722, AL022100.2, LOC101928565, ENSG00000229612, SELP, SELL, LINC01681, ENSG00000235303, PRRX1, SRP14P4, VAMP4, MIR199A2, ENSG00000227177, ENSG00000289426, ENSG00000270084, GPR52, RABGAP1L-AS1,
ENSG00000230777, RALGPS2, ANGPTL1, ENSG00000234041, ENSG00000224620, TDRD5, ENSG00000261831, ENSG00000270711, AL358393.1, ENSG00000288574, ENSG00000222397, RGSL1, ENSG00000286378, ENSG00000279838, ENSG00000279401, LOC124904471, ENSG00000228238, SLC4A1APP2, LINC03121, AL691515.2, ENSG00000226196, RGS18, RGS2-AS1, ATP6V1G3, PTPRC,
LINC00862, MROH3P, ENSG00000223396, ENSG00000235121, LMOD1, GPR37L1, RNU6-89P, SYT2, ACTG1P25, ENSG00000291234, ENSG00000231547, CHI3L1, LINC00303, KISS1, ENSG00000235363, CDK18, AVPR1B, AVPR1B-DT, ENSG00000226945, LINC01696, ENSG00000224260, HSD11B1, KCNH1, ENSG00000234233, ENSG00000288738,
SNORA16B, ENSG00000228067, AL606537.1, ENSG00000283518, KCNK2, ENSG00000236292, ESRRG, LINC00210, ENSG00000223375, LINC02869, AC096642.2, SLC30A10, MIR194-1, XRCC6P3, LINC02817, AL360013.3, LOC105372937, AL359979.1, CCDC185, AC138393.3, RN7SKP49, LOC101927164, ENSG00000221406, CNIH3, CNIH3-AS2,
ENSG00000225334, ENSG00000234476, AC092811.1, LEFTY3P, PYCR2, ENSG00000255835, ENSG00000177770, AL353689.3, CTSBP1, ENSG00000237193, ENSG00000287205, MIR3620, IBA57-DT, ENSG00000279306, CAPN9, ENSG00000227934, AL353052.2, AL713868.1, LOC124900421, ENSG00000289057, ENSG00000270710, CHRM3-AS2, RPS7P5, ENSG00000238085, LOC124904601,
KMO, OPN3, CHML, MIR4677, ENSG00000289439, AL451007.2, C1orf202, KIF26B, ENSG00000238224, ENSG00000235021, ZNF695, OR2B11, ENSG00000196242, OR6R1P, OR2AJ1, OR2M5, OR2T7, OR2T2, OR2T10, TUBB8, RNA5SP297, RNA5SP298, DIP2C, AL513304.1, ENSG00000234962,
MIR6072, AL441943.2, PITRM1-AS1, LOC124902537, AL139280.2, AL357833.1, AC025822.2, LINC02561, LINC02649, PRKCQ, PRKCQ-AS1, KIN, ATP5F1C, RNA5SP299, LINC02676, ECHDC3, RNU6-1095P, RNU6ATAC39P, ENSG00000235763, ITGA8, ENSG00000234961, SLC39A12, ENSG00000234813, PLXDC2, LOC124902388,
AMD1P1, ENSG00000223984, RN7SKP37, LOC124902392, LINC00836, MYO3A, GAD2, APBB1IP, ODAD2, ENSG00000282996, ENSG00000225976, ENSG00000241621, RN7SL63P, KIF5B, RN7SL398P, NRP1, RPL37P18, RNU6-193P, ENSG00000283000, ENSG00000224920, LOC441666, LINC00839, LINC01518, FXYD4, ENSG00000290529,
ENSG00000289636, ENSG00000229927, ENSG00000290913, PTPN20, WDFY4, TMEM273, MIR605, AC016396.2, ZNF365, ENSG00000285837, LOC283045, ENSG00000289487, MIR1296, LOC124902439, ENSG00000273360, RPL12P8, DNA2, ENSG00000213025, ENSG00000221184, STOX1, ACTBP14, LOC101929021, NEUROG3, NPFFR1, PRF1,
UNC5B, LOC105378353, AC022392.1, AC091769.2, ENSG00000280166, ENSG00000279502, RNU6-833P, MSS51, ENSG00000237139, SYNPO2L, ENSG00000235316, NDST2, ENSG00000272916, ENSG00000223428, AC010163.3, AC010163.1, AL583852.1, AL356753.1, MBL3P, ENSG00000273372, ENSG00000235924, MAT1A, RGR, TNPO1P1, ENSG00000233189,
RPL7AP8, FAM25A, ENSG00000234192, AL157394.3, MIR107, ENSG00000105988, ENSG00000285846, LGI1, AL157396.1, PLCE1-AS2, ENSG00000234724, ENSG00000237885, CCNJ, BLNK, LOC112268065, HOGA1, ENSG00000249967, MIR1287, NKX2-3, ENSG00000232230, NDUFB8, ENSG00000255339, AL133215.3, SEMA4G, KCNIP2,
ENSG00000272933, ARL3, SFXN2, NEURL1, ENSG00000289972, ENSG00000228261, CFAP58-DT, RNU6-463P, LINC01435, MAPKAPK5P1, SNRPGP12, ENSG00000237642, ENSG00000289954, RPL13AP6, MIR548E, ENSG00000234017, NRAP, ATRNL1, LOC107984273, MIR3663HG, SLC18A2, SLC18A2-AS1, ENSG00000213574, NANOS1, ENSG00000228485,
C10orf88, HMX3, NKX1-2, LHPP, AL513190.1, ENSG00000214807, MIR4296, FOXI2, ENSG00000279725, ENSG00000280446, DPYSL4, NKX6-2, MIR202HG, MIR202, AL592071.1, AL360181.4, SPRN, AC069287.2, ENSG00000288681, IRF7, DRD4, MIR6744, AC068580.5, CARS1-AS1, MRGPRG-AS1,
TSSC2, AC127526.5, ART1, MMP26, ENSG00000290651, HBD, ENSG00000229988, ENSG00000290652, OR51B3P, LOC100418885, OR51M1, OR51J1, HBG2, HBE1, OR52N4, ENSG00000270435, LOC101927825, LOC124902623, ENSG00000255390, DCHS1, OR2AG2, NLRP10, TUB, RIC3, RIC3-DT,
AC091053.2, KRT8P41, AP006259.1, AC132192.1, ENSG00000286959, ENSG00000255018, AC009869.1, AC103794.1, ABCC8, ENSG00000287898, USH1C, OTOG, SAA4, CSRP3, E2F8, MIR4486, NAV2-AS3, ENSG00000279266, DBX1, LINC01495, LOC105376588, AC100768.1, ENSG00000277803, ENSG00000254456, FIBIN,
LGR4-AS1, ENSG00000254489, AL078612.1, ENSG00000241255, ENSG00000254537, CAPRIN1, LOC101929918, ENSG00000271369, ENSG00000289526, AL133330.1, SLC1A2, KRT18P14, ENSG00000241228, AC087277.1, LRRC4C, LOC100419712, MIR670HG, ACCSL, AC018716.1, CHST1, LINC02716, MAPK8IP1, AC090589.2, AC090589.3, PTPMT1,
KF459542.1, OR4C4P, OR9M1P, OR5T3, OR9G1, APLNR, AP002893.1, UBE2L6, SERPING1, ENSG00000290827, OR9I1, OR9Q2, LOC100420122, OR5B15P, AP001350.1, CNTF, GLYATL1, OR4D9, TCN1, OOSP3, ENSG00000270929, MS4A3, MS4A6A, MS4A7, MS4A14,
MS4A5, CCDC86-AS1, RPLP0P2, SCGB2A2, MIR6747, LBHD1, UQCC3, GNG3, TTC9C, CHRM1, ENSG00000256847, SLC22A10, ENSG00000270269, DNAJC4, KCNK4, LOC102723878, AP005273.2, ENSG00000289058, MAP4K2, MIR194-2HG, MIR6751, ENSG00000277599, OVOL1-AS1, OVOL1, SNX32,
CATSPER1, BRD9P1, RNU1-84P, LOC124900311, ZDHHC24, ACTN3, MIR3163, ENSG00000179038, GRK2, SSH3, RNU6-1238P, ENSG00000283257, ENSG00000231793, TBX10, ALDH3B2, AP002807.1, LRP5, GAL, ENSG00000250508, AP000808.1, MRGPRD, MRGPRF-AS1, MRGPRF, CCND1, FGF19,
NADSYN1, KRTAP5-10, AP000867.5, KRTAP5-14P, ENPP7P8, ENSG00000291247, DEFB130C, FOLR2, ENSG00000274664, RNU6-672P, ENSG00000289625, RN7SL239P, NEU3, OR2AT2P, MIR326, SERPINH1, AP001922.2, AP003031.1, AP002340.1, LINC02761, ENSG00000219529, AP003086.1, LINC02728, AP003398.2, FAM181B,
AP000893.2, LINC02951, AP000873.4, ENSG00000269939, LOC100420800, LOC101929104, ENSG00000283412, ENSG00000279248, TRIM64DP, ENSG00000290492, ENSG00000279299, AP003718.1, ENSG00000279304, VSTM5, HEPHL1, GPR83, AP000786.1, C11orf97, ENSG00000280167, LOC100420801, RPL32P25, RNA5SP347, AP002428.1, KIAA1191P2, RPS6P17,
RNU6-952P, LOC102723838, MMP20-AS1, ENSG00000256035, MMP3, MMP12, ENSG00000254569, CASP1, CASP1P2, GRIA4, AP000813.1, GUCY1A2, ELMOD1, C11orf87, ENSG00000255210, POU2AF1, AP001781.1, ENSG00000288070, NCAM1, ENSG00000227487, NXPE1, AP000462.1, RPL12P46, ENSG00000236437, ZPR1,
LNC-RHL1, ENSG00000235910, APOA1, SMIM35, TREH, THY1, AP001360.1, TRPC6P5, ENSG00000271022, CRTAM, SNORD14E, LOC124900305, LINC02727, ENSG00000254449, OR6M3P, OR10S1, OR8G5, ENSG00000254509, AP000866.6, ROBO3, ENSG00000254943, AP001007.3, LOC403312, ENSG00000260209, ENSG00000255027,
KIRREL3, KIRREL3-AS3, ENSG00000289398, ENSG00000288975, AP003500.1, NFRKB, LOC105369576, LOC100419058, JAM3, GLB1L2, B3GAT1, B3GAT1-DT, IQSEC3, SLC6A12, SLC6A13, AC006205.1, ENSG00000256672, ENSG00000256721, LINC02371, ENSG00000256902, ENSG00000234589, CRACR2A, ENSG00000283138, AC005906.2, LOC390282,
ENSG00000255983, ENSG00000255973, AC005845.1, ENSG00000256103, RBP5, GDF3, ENSG00000255581, LINC02449, ENSG00000288954, TMEM52B, RNU7-60P, ENSG00000256237, RPL13AP20, GSG1, ENSG00000289766, AC007527.1, LOC105369668, ERP27, RERG, RN7SL67P, ENSG00000131982, ENSG00000257062, ENSG00000290524, GYS2, SOX5,
ENSG00000278969, INTS13, FGFR1OP2, AC092747.1, AC087257.1, KLHL42, MANSC4, ENSG00000256378, ENSG00000255951, ENSG00000257599, LINC02387, RPLP2P4, ENSG00000257643, SYT10, LINC02963, RPL7AP74, ENSG00000289310, ENSG00000257680, LINC02400, ENSG00000257376, AC079600.3, ENSG00000257114, DBX2, ENSG00000257319, AC009248.2,
AC025031.4, COL2A1, RNU6-1203P, ENSG00000197376, AC117498.1, SPATS2, ENSG00000257464, KCNH3, AC020612.4, ASIC1, RPL26P33, TMT1A, ENSG00000289695, SLC4A8-AS1, AC068987.1, ENSG00000284883, ENSG00000258253, KRT6B, KRT6C, KRT6A, AC055716.3, ENSG00000257402, LOC400036, NPFF, MIR615,
ENSG00000250654, CMARR, AC078778.1, AC079310.1, ENSG00000257350, OR6C70, OR6C64P, AC009779.5, CDK2, PMEL, AC025162.1, IKZF4, NABP2, AC024884.2, RNU6-343P, AC026120.3, NAB2, B4GALNT1, MARCHF9, AC025165.4, AC108721.2, MON2-AS1, RPL32P26, ENSG00000213352, ENSG00000255642,
RXYLT1-AS1, MIR548C, MIR548Z, LINC02389, WIF1, AC026124.2, RNA5SP362, LINC02420, AC078777.1, SNORA70G, RPL10P12, ENSG00000256664, AC025423.4, AC020656.1, MYRFL, ENSG00000258168, LOC124902964, RNU6-1012P, ENSG00000257777, RN7SL734P, PHLDA1-AS1, ENSG00000257839, RPL21P98, ENSG00000258090, ENSG00000289040,
AC128707.1, RNA5SP363, AC074031.1, PPFIA2, LINC02426, RNA5SP364, AC024909.1, AC126178.1, LOC124903074, ENSG00000288102, LINC02823, MTCH2P2, LINC02412, ENSG00000258271, ENSG00000186076, AC012464.2, LOC105369911, ENSG00000289476, ENSG00000289510, SNRPF, SNRPF-DT, ENSG00000285030, AMDHD1, CCDC38, ELK3,
AC008149.1, RMST, PAFAH1B2P2, MIR4303, RNU4-41P, SLC9A7P1, SNORA53, RPS4XP1, NR1H4, ASCL1, C12orf42, ENSG00000257994, AC025265.2, ENSG00000258111, MIR3922, CASC18, AC079385.3, RPL30P12, PRDM4-AS1, AC126177.3, WSCD2, AC008119.1, MIR4496, ACACB, UBE3B,
AC084876.1, ENSG00000229186, ENSG00000257658, OAS3, MIR7106, SDS, LOC105369995, TBX3-AS1, ENSG00000287982, AC078880.4, AC083806.3, AC026368.1, TESC, ENSG00000258285, TMEM233, RN7SKP197, AC004263.2, MSI1, ENSG00000239881, ENSG00000289401, AC069234.1, LRRC43, HCAR2, HCAR3, AC145423.2,
ENSG00000278973, ENSG00000280444, LOC124903045, AC073593.2, RPL22P19, AC055717.1, RPS20P30, ENSG00000279343, AC063926.1, ENSG00000279940, AC140118.2, AC117500.3, ENSG00000279153, ENSG00000256108, ST6GALNAC4P1, GJA3, ENSG00000260131, ENSG00000233780, RNU4-9P, ENSG00000230022, RNU6-59P, FGF9, LINC00540, ENSG00000289217, LOC124903134,
ENSG00000273167, AL391560.2, RNF17, ENSG00000273628, NUP58, AL590787.1, SHISA2, WASF3, ENSG00000229609, LINC00543, FLT1, ENSG00000279393, MTUS2, AL354674.1, LINC00427, ENSG00000237879, ENSG00000231894, ENSG00000290234, KL, ENSG00000230300, STARD13-AS, AL139383.1, LINC00445, FREM2, RNY4P14,
ENSG00000230710, MIR5006, RNU6-74P, SERP2, ENSG00000280357, AL359706.1, SNORA31, CPB2, LPAR6, ENSG00000287599, ENSG00000223724, RPL18P10, ENSG00000186047, FAM124A, SERPINE3, RNU6-65P, RN7SL413P, UTP14C, NEK5, LOC101929657, ENSG00000290856, ENSG00000288768, MIR1297, LINC02338, ENSG00000223815,
LINC00434, ENSG00000225249, PCDH20, LOC105370232, ENSG00000234767, DACH1, AL159972.1, ENSG00000223458, LOC124903183, POU4F1, SLITRK1, SOX21-AS1, ENSG00000287635, HMGB3P4, AL137139.2, ZIC5, DAOA, ENSG00000229938, AL355974.1, RN7SL783P, ENSG00000279965, LOC101927712, COL4A2-AS1, ENSG00000225760, ARHGEF7-AS2,
LINC00354, LINC01043, AL139384.2, AL356740.3, GRTP1, DCUN1D2, SLC9D1, AL442125.1, GRK1, LINC00452, ENSG00000260910, OR4K5, AL356019.2, AL355075.1, ENSG00000291038, RNASE10, RNASE12, RNASE6, ENSG00000259130, ENSG00000136315, TPPP2, RNASE8, TMEM253, ENSG00000258722, OR5AU1,
TRAV3, ENSG00000289723, TRAV13-1, TRAV8-6, TRAV17, TRAV18, TRAV21, TRAV32, TRAV33, TRAV41, TRAJ49, TRAJ48, ENSG00000290642, PPP1R3E, ENSG00000289973, DHRS2, AL136295.2, REC8, AL136295.6, AL136295.7, TSSK4, ADCY4, ENSG00000258973, CTSG, ENSG00000257179,
AL079343.1, MIR4307HG, ENSG00000286479, RPS27AP4, FOXG1, LINC02281, ENSG00000258038, LINC03199, RNU11-5P, RNU6-1234P, AL133372.2, RPL12P5, ZFAND2AP2, ENSG00000290393, AL161851.2, ENSG00000240463, PSMA6, INSM2, ENSG00000257720, NKX2-1, ENSG00000253563, CLEC14A, ENSG00000279972, LOC124900349, AL442163.1,
ENSG00000278009, ENSG00000258440, PTGDR, ENSG00000258993, ENSG00000285774, AL158801.3, AL355073.1, LINC02284, ENSG00000243388, AL355834.2, ENSG00000259039, SLC35F4, LINC00216, RTN1, LRRC9, AL133299.1, ENSG00000258556, ENSG00000258692, MNAT1, ENSG00000258989, PRKCH-AS2, ENSG00000258956, ENSG00000288802, GPHB5, RNU6-1162P,
ENSG00000270912, ENSG00000271511, LINC02324, ENSG00000214759, RPL21P7, AL355076.2, AL391261.4, LOC100419668, RDH12, RN7SL369P, ENSG00000271697, ENSG00000274666, RN7SL108P, ENSG00000287385, AL121820.2, ENSG00000258967, ENSG00000258531, PLEKHD1, RPL7AP6, GTF3AP2, AC004817.2, ENSG00000269945, RGS6, RN7SL586P, LOC100422493,
AC005225.3, AC005480.1, RN7SL530P, MIR4709, ENSG00000258425, RPS6KL1, PGF, AL049780.1, BATF, ENSG00000243225, TMED8, SAMD15, ISM2, RNA5SP388, AC009396.2, ENSG00000258718, ENSG00000259035, ENSG00000258814, AL136501.1, AL162171.3, KCNK13, NRDE2, TTC7B-AS1, AL139193.1, ENSG00000278342,
ENSG00000279286, ENSG00000258774, RIN3, LINC02833, ENSG00000258595, PRIMA1, AL132642.1, CCDC197, PPP4R4, SERPINA12, SERPINA5, ENSG00000240914, AL390254.1, SYNE3, AL133467.2, TCL1B, LINC02914, ENSG00000289137, AL160313.1, AL133368.2, ENSG00000258504, AL157871.6, ENSG00000275161, RTL1, SNORD113-3,
SNORD113-9, SNORD114-5, LOC124903418, SNORD114-11, SNORD114-12, SNORD114-19, SNORD114-18, SNORD114-24, SNORD114-29, MIR654, MIR300, MIR376B, MIR376A2, MIR376A1, MIR154, LOC105370670, LINC02285, LOC124903386, AL355836.4, AL359682.1, ENSG00000259023, RN7SL472P, RNU6-244P, LINC02323, RN7SL546P,
AMN, ENSG00000259515, ENSG00000259775, AL049840.4, ENSG00000270591, KIF26A, ENSG00000258748, ENSG00000289840, VESTAR, PLD4, ENSG00000279495, TMEM121, IGHVIII-2-1, IGHV1-3, IGHV4-4, IGHV3-7, IGHV3-11, IGHV3-30-2, IGHV4-30-2, IGHV4-34, IGHV3-49, IGHVII-49-1, IGHV4-55, IGHV3-63, IGHV3-71,
IGHV3-73, ENSG00000259490, ENSG00000290326, NBEAP4, ENSG00000259098, ENSG00000259425, ENSG00000291163, ATP10A-DT, ENSG00000248334, GOLGA8M, LCIIAR, MTMR10, ENSG00000259720, TRPM1, LINC02352, AC009268.3, MIR4510, AC078909.2, AC022929.2, LINC02915, AC013652.2, ENSG00000278621, DISP2, ENSG00000289148, ENSG00000283133,
OIP5-AS1, ENSG00000285920, PLA2G4E, ENSG00000260571, ATP5PDP1, RNU6-554P, SLC28A2-AS1, AC051619.11, SLC30A4, ENSG00000179362, AC091074.3, AC073941.1, ENSG00000259221, ENSG00000287439, AC013452.2, TMOD2, AC026770.1, AC090970.1, ENSG00000231169, LOC101928499, ENSG00000259301, MIR628, RNU6-844P, GCOM1, MYZAP,
ENSG00000289948, LIPC, RPL21P14, AC092757.3, AC092868.2, DDX18P2, ENSG00000289162, AC037433.1, ENSG00000286457, C2CD4A, ENSG00000166104, TLN2-AS2, ENSG00000259498, AC087612.1, SNX22, TRIP4, ANKDD1A, RASL12, AC013553.4, CILP, IGDCC3, AC011939.2, ENSG00000259924, TIPIN, ZWILCH,
RPL4, LCTL, LINC01169, SKOR1, SKOR1-AS1, ENSG00000289998, ENSG00000273851, EWSAT1, ENSG00000289525, ENSG00000259532, AC103874.1, INSYN1, TBC1D21, ENSG00000260624, ISLR, ENSG00000277718, ENSG00000260103, AC012435.3, CYP1A1, FAM219B, ENSG00000260483, ENSG00000287503, RN7SL278P, PSTPIP1, ENSG00000259652,
CHRNA3, ADAMTS7, RPL21P116, MINAR1, ST20, FDPSP9, ENSG00000279719, CTXND1, RNU6-380P, AC026956.2, ENSG00000237550, FSD2, ENSG00000260608, UBE2Q2P11, ENSG00000259774, UBE2Q2P1, LINC00933, ZSCAN2, NMB, LOC727751, ENSG00000259544, ENSG00000279945, ENSG00000259569, ENSG00000279708, AC079075.1,
ENSG00000228998, ST8SIA2, AC091544.7, ENSG00000289200, ENSG00000258611, ENSG00000258627, AC103996.3, ENSG00000258476, AC103996.2, ENSG00000285700, LOC105370997, RN7SKP181, ENSG00000259664, LINC02351, ENSG00000287191, ENSG00000259341, ADAMTS17, ENSG00000259205, LOC102723335, AC015712.7, AC019254.1, FAM138E, HBZ, ENSG00000290010, HBQ1,
ENSG00000206168, RGS11, PDIA2, ENSG00000230428, HAGHL, CCDC78, ENSG00000279136, CACNA1H, ENSG00000259910, AC120498.10, CCDC154, AL031600.3, ENSG00000219027, AL133297.1, LOC105371046, MAPK8IP3-AS1, MEIOB, HS3ST6, NDUFB10, MIR4717, AC106820.3, ENSG00000279520, FLYWCH1-AS1, KREMEN2, BICDL2,
MMP25, ENSG00000279031, MIR6126, AC004494.1, AC012676.1, AC012676.4, ENSG00000285952, SEC14L5, EEF2KMT, AC026458.2, ENSG00000283584, CARHSP1, CARHSP1-DT, AC087190.3, LINC01290, SOCS1, PRM1, ENSG00000278979, ENSG00000259899, ENSG00000241932, AC003009.1, LINC02130, LINC03107, RNU7-125P, MIR6506,
AC130651.1, ENSG00000280283, AC091489.1, AC138811.1, CLEC19A, RNU4-46P, ACSM5, LDAF1, DNAH3, ENSG00000286808, ENSG00000277041, SBK1, LOC124903670, APOBR, SULT1A2, SULT1A1, LAT, AC009093.4, NPIPB11, AC009133.2, ENSG00000280607, AC012645.4, ENSG00000282034, SNORA30, AC135048.2,
CTF2P, PRSS53, AC009088.3, PRSS8, AC009088.1, COX6A2, AC026471.5, LOC100419016, IGHV3OR16-8, IGHV3OR16-17, ENSG00000260984, ENSG00000259897, LINC01566, ENSG00000290413, LINC02167, RNA5SP411, ENSG00000260909, ENSG00000280376, HDIP1, MRPS21P8, LOC100130602, ACTG1P16, ENSG00000261092, NOD2, CYLD-AS2,
AC025810.1, SALL1, LOC105371256, HNRNPA1L3, ENSG00000261190, AC007333.1, LOC107984901, AC026462.4, ENSG00000288801, IRX5, CES5A, MT1E, MT1F, AC012181.1, AC012181.2, CETP, AC018552.3, AC018552.2, MIR6772, AC009118.3, ENSG00000260865, SLC9A5, AC027682.5, ENSG00000280214, AC027682.4,
LCAT, DPEP2NB, AC020978.5, CDH3, CDH3-AS1, ENSG00000261395, RN7SL279P, ST3GAL2, SNORD111, AC009097.3, AC009127.1, PKD1L3, HPR, AC009087.1, RNU7-90P, AC004943.1, ENSG00000279591, AC116667.1, ENSG00000270945, RPS4Y1P1, ENSG00000240338, LOC100506281, DUXB, ENSG00000280182, AC009148.1,
ENSG00000279681, AC099506.3, RNA5SP432, AC040169.4, ATP2C2-AS1, AC025280.3, RN7SL381P, AC018695.9, AC135012.2, LINC02135, ENSG00000268754, FENDRR, AC009154.1, ENSG00000280419, AC010531.5, SNAI3, MIR4722, AC138028.4, ENSG00000261226, AC135782.3, LINC02138, AC009113.2, ANKRD11-AS3, DPEP1, RPH3AL-AS1,
ENSG00000183688, BHLHA9, ENSG00000280408, HIC1, ENSG00000212163, ENSG00000263345, AC006435.1, AC005696.2, OR1A1, TRPV1, SPNS2, ENSG00000229782, AC091153.2, TM4SF5, GLTPD2, ENSG00000262678, LOC124903903, WSCD1, RNU6-1264P, ENSG00000262818, PIMREG, TEKT1, ALOX12, ENSG00000289977, ENSG00000262880,
SPEM3, ENSG00000286007, TNFSF12, TNFSF12-TNFSF13, SNORD10, EFNB3, DNAH2, ENSG00000262492, TMEM107, ENSG00000266824, AC135178.6, ARHGEF15, LOC124903916, ODF4, CCDC42, AC002091.1, NTN1, AC087501.2, RCVRN, AC005410.2, MYOCD-AS1, ENSG00000179277, ENSG00000226478, RNU6-767P, AC055811.1,
NT5M, DRC3, AC087164.1, LGALS9C, SLC5A10, ENSG00000265185, RNF112, SLC47A1P1, ENSG00000290544, AC115989.1, SLC47A2, LGALS9B, ENSG00000274748, FTLP13, ITM2BP1, LGALS9, LOC112267992, SEBOX, SARM1, PIGS, AC005726.2, ENSG00000264138, AC024267.3, AC024267.5, LOC124904117,
ADAP2, ENSG00000264148, ENSG00000266865, LOC107984974, ENSG00000265118, AC007923.4, SUZ12, ENSG00000265574, ENSG00000264373, H2BN1, LIG3, AC022706.1, ENSG00000267359, ENSG00000267592, PGBDF, ENSG00000275688, CCL15, CCL3, CCL4, AC243829.2, YWHAEP7, LOC105371762, LOC100287808, PCGF2, AC006441.3,
ENSG00000277426, ENSG00000280177, GSDMA, RAPGEFL1, MIR6867, LOC100421674, LOC105371773, ENSG00000291165, KRT223P, KRT23, KRTAP4-7, KRTAP4-11, KRT34, LINC00974, KRT42P, ENSG00000278954, KLHL10, HSPB9, KCNH4, AC099811.1, HSD17B1, AC100793.4, RAMP2, RAMP2-AS1, IFI35,
LOC124904137, RNU2-4P, RNU6-1137P, MIR2117HG, MIR2117, MEOX1, MPP2, FAM215A, MAP3K14, LINC02210, LINC02210-CRHR1, CRHR1, STH, ENSG00000262539, RPRML, AC002558.3, EFCAB13, TBX21, PRR15L, HOXB-AS3, ENSG00000239552, HOXB4, ENSG00000270781, LOC124904116, IGF2BP1,
AC091133.3, ENSG00000251461, B4GALNT2P1, PHOSPHO1, FLJ40194, AC091180.3, CACNA1G, AC005921.2, ENSG00000267452, RN7SKP14, ENSG00000243058, AC004584.1, ENSG00000280028, TSPOAP1, MIR4736, RN7SL716P, SMG8, YPEL2, MIR21, RNU6-450P, AC025048.1, SCARNA20, TBX4, ENSG00000239527, ENSG00000279713,
RNU6-446P, MARCHF10-AS1, ENSG00000270324, AC015923.1, AC005828.5, ENSG00000125695, PRR29, MIR5047, MIR3064, ENSG00000272400, RNU6-928P, AC005544.2, RPL36AP48, AC007448.3, ENSG00000279361, AC134407.1, AC079210.1, ABCA8, ABCA10, LINC01483, ENSG00000267471, CASC17, AC097641.2, AC032019.1, TTYH2,
MGC16275, LOC107985074, CD300LD, CD300E, ENSG00000270993, ARMC7, NT5C, ENSG00000279035, AC087289.4, FOXJ1, QRICH2, SNORD1C, SNORD1B, SNORD1A, LOC112268198, TMEM235, ENSG00000279886, SCAT1, AC124319.2, ENSG00000213128, AC127496.6, LMTK1, PVALEF, TMEM105, BAHCC1,
PDE6G, OXLD1, ENSG00000263585, SECTM1, ENSG00000279744, AC087222.1, AP000915.2, AP001020.3, ENSG00000265907, LOC124900407, ENSG00000277447, AP005329.2, MYOM1, DLGAP1-AS3, DLGAP1, ENSG00000265316, MIR3976HG, L3MBTL4-AS1, L3MBTL4, AP005210.1, AC006566.1, ENSG00000266149, COP1P1, ENSG00000229442, AP005432.1,
RNU2-27P, AP005209.2, AP001099.1, PIEZO2, LINC01255, AP001109.1, ENSG00000267333, ENSG00000267165, ADGRA3P1, ENSG00000279285, PPIAP56, PRELID3A, AP005482.3, ENSG00000267656, ENSG00000279275, AP002439.1, LONRF2P1, ENSG00000263748, GREB1L-DT, MIR320C1, AC103987.2, ENSG00000264289, ENSG00000265758, AC091588.1, ENSG00000266283,
AC091588.2, ATP7BP1, RBBP8-AS1, LOC105372040, AC090506.1, DSC3, DSC1, PGDP1, RNF125, ENSG00000263917, AC015563.2, WBP11P1, AC025887.1, NOL4, AC104985.2, AC011815.2, MIR187, LINC01902, AC087683.2, ENSG00000267088, SLC14A2, ENSG00000266988, ENSG00000267097, SIGLEC15, ENSG00000279829,
LOXHD1, ST8SIA5, ST8SIA5-DT, ENSG00000279366, ENSG00000202093, LIPG, ENSG00000266997, ENSG00000267591, RPLP0P11, AC012433.2, CCDC68, LINC01929, ENSG00000267146, ENSG00000267396, AC105105.4, AC105105.3, AC104365.3, AC104365.2, ENSG00000224367, CCBE1, AC010776.2, RPLP0P12, CDH20, RNF152, RNU6-142P,
SERPINB13, ENSG00000289724, RPL12P39, AC090358.1, AKR1B10P2, AC005909.2, LINC01909, RPS2P6, ENSG00000278971, LOC105372187, ENSG00000265946, CBLN2, LINC02864, TSHZ1, ENSG00000287295, AC103808.2, LOC105372209, AC009716.1, ENSG00000276397, AC123786.3, LINC01029, ENSG00000267287, ENSG00000267036, MIR4745, PRTN3,
CFD, RPS15P9, PWWP3A, APC2, ENSG00000279009, AC012615.4, AC005306.1, AC005258.2, LINC01775, GNA15, S1PR4, ENSG00000289471, CELF5, LOC105372244, MIR637, MPND, AC011498.3, MIR4746, LRG1, ENSG00000267385, ENSG00000267484, UHRF1, ENSG00000233270, PRR22, ENSG00000267157,
LOC101928844, FUT3, TNFSF14, ENSG00000269680, VAV1, ADGRE1, ENSG00000267952, CAMSAP3, MIR6792, RPL21P129, CERS4, MYO1F, OR7H1P, ENSG00000266950, AC008742.1, P2RY11, ENSG00000266978, ICAM4, ICAM4-AS1, AC011461.1, MIR199A1, MIR6793, ANGPTL8, TSPAN16, PLPPR2,
ZNF833P, ZNF69, LOC100289333, ZNF563, MAN2B1, WDR83, HOOK2, AC018761.2, RTBDN, KLF1, MIR6515, ENSG00000267417, PODNL1, ASF1B, AC011509.1, AC008569.1, AC008569.2, YPEL5P4, ENSG00000269787, CASP14, ENSG00000279203, OR10H3, AC004597.1, ENSG00000269243, ENSG00000290070,
ENSG00000279748, NWD1, F2RL3, AC020913.2, USHBP1, PLVAP, AC010319.5, UNC13A, ENSG00000269145, IFI30, RN7SL513P, AC010335.1, ENSG00000268938, CRLF1, RN7SL70P, NR2C2AP, RNU6-1028P, ZNF101, ZNF90, BNIP3P14, ZNF66, ZNF714, ZNF708, ZNF429, ZNF257,
LINC01858, ZNF91, ZNF681, RPSA2, ENSG00000267630, RPL9P32, AC011518.1, WDR88, SLC7A10, ENSG00000243864, RPS4XP21, ENSG00000271049, ZNF30, ENSG00000270876, HPN-AS1, ENSG00000285526, LGI4, FAM187B, AC002128.2, CD22, ENSG00000226510, ARHGAP33, RN7SL402P, ENSG00000280194, TYROBP,
ENSG00000266973, ZNF850, ZNF850-DT, ZNF345, ENSG00000291239, ZNF793, ZNF793-AS1, ZNF571-AS1, ZNF781, TSLIG3C, LOC124904710, LGALS7B, LGALS4, CCER2, AC011455.6, AC010605.1, ACP7, PAK4, SYCN, ENSG00000268510, ENSG00000269519, CCNP, HIPK4, CYP2B6, ENSG00000239736,
LOC112268252, AC243967.3, CD79A, TMEM145, CNFN, AC005392.3, CADM4, ZNF283, AC006213.4, APOE, APOC2, RNU6-611P, KLC3, RTN2, PPM1N, GPR4, AC074212.1, NANOS2, PGLYRP1, IGFL3, MEIS3, AC073548.2, SULT2A1, CABP5, ENSG00000269321,
ENSG00000268186, ENSG00000268465, SPACA4, FUT1, FGF21, PLEKHA4, NUCB1-AS1, DHDH, MIR6798, KCNA7, AC011450.1, PTH2, MIR150, TSKS, MIR6800, MIR4750, MIR4751, IZUMO2, AC020909.3, SYT3, SMIM47, LOC105372441, ENSG00000268336, LOC100133225, SIGLECL1,
SIGLEC12, ENSG00000269130, MIR6801, ZNF468, ZNF415, ZNF813, ENSG00000269842, ENSG00000238150, ENSG00000232220, CACNG8, MIR935, TMC4, LILRA5, ENSG00000288742, AC245884.1, AC245884.9, CDC42EP5, ENSG00000213016, FCAR, NCR1, TMEM86B, MIR6803, ENSG00000268729, ENSG00000279063, AC008735.4,
ZNF580, AC008735.1, ENSG00000267689, VN1R106P, RFPL4AP1, GALP, LOC100419839, ENSG00000279541, ZNF772, ENSG00000268163, ENSG00000268266, AC010326.3, ENSG00000270804, ENSG00000268293, ENSG00000269236, RPS15AP36, MIR6807, ENSG00000269032, ALKAL2, AC092159.3, ENSG00000228799, AC114808.1, PXDN, MYT1L, LINC01250,
ENSG00000289136, ENSG00000252238, ENSG00000290092, AC007463.1, U91324.1, ENSG00000225642, AC082651.4, LOC124900530, MIR4429, RNU2-13P, MIR3125, LINC00276, LRATD1, LOC105373440, MYCN, MYCNOS, ENSG00000279663, AC008164.1, VSNL1, SDC1, RNA5SP86, TDRD15, LOC100507562, ENSG00000279526, ENSG00000233747,
SNORD14, ENSG00000237953, ENSG00000289567, ENSG00000217718, RPS2P15, ENSG00000286707, OTOF, AC013472.3, ENSG00000229122, GTF3C2-AS1, SPATA31H1, CAPN13, ENSG00000270422, ENSG00000289727, NLRC4, YIPF4, AL133243.1, LINC01318, AC079352.1, RPL21P36, AC007378.1, CDC42EP3, RMDN2, ENSG00000235009, TMEM178A,
LOC100419512, LOC124900542, VDAC1P13, RPS13P3, AC010883.3, PLEKHH2, RNU6-1048P, ENSG00000278957, ENSG00000276048, SIX3, SIX3-AS1, AC093833.1, AC009236.2, LINC01121, LINC01820, RHOQ-AS1, AC016722.1, AC073283.2, RNU4-49P, LHCGR, ENSG00000279956, GPR75, ENSG00000237887, ENSG00000228108, RNU6-221P,
PPP4R3B, LOC100129434, ENSG00000233891, RPL21P33, AC010733.2, ENSG00000274769, MIR5192, OTX1, LINC01805, ENSG00000230525, AC007403.1, LOC101927661, PROKR1, LINC01890, AC114802.1, LOC100421347, RN7SL604P, SNORA36C, ANXA4, ENSG00000275381, FIGLA, CLEC4F, VAX2, ENSG00000277764, ENSG00000289463
